GO term: skeletal system development
Species: Macaca mulatta
Database: Gene Ontology annotations
Description: The process whose specific outcome is the progression of the skeleton over time, from its formation to the mature structure. The skeleton is the bony framework of the body in vertebrates (endoskeleton) or the hard outer envelope of insects (exoskeleton or dermoskeleton).
Identifier: GO:0001501
Synonyms: skeletal development
Parent terms: is a system development; is a animal gross anatomical part developmental process
Child terms with annotated genes: skeletal system morphogenesis (77); embryonic skeletal system development (48); cartilage development (59); bone development (74)
Aspect: biological process
Evidence codes: IBA biological aspect of ancestor; IEA electronic annotation; ISS sequence or structural similarity

Genes annotated directly (1):
- SOX9 (SRY-box transcription factor 9): involved in, IEA; ISS

Genes annotated directly: involved in, IEA (18):
BMP7, CHD7, COL1A1, COL2A1, DLL3, FBN1, FRZB, GDF3, IHH, MATN3, NKX3-2, SFRP4, SH3PXD2B, TBX3, TGFB1, TRAPPC2, TRPS1, ZIC3

Genes annotated directly: involved in, IBA (14):
ACAN BCAN COL18A1 COL27A1 HAPLN1 HAPLN2 HAPLN3 HAPLN4 MMP16 NCAN PAX1 PTHLH TFAP2A VCAN

Genes annotated directly: involved in, IBA; IEA (4):
COL1A2, MMP14, NOG, PKDCC

Further genes annotated to more specific terms (162):
MAPK11, ANXA2, HAND2, SULF1, CER1, PDGFRA, CYP26B1, HYAL2, MUSTN1, CCN3, HMGA2, SLC26A2, A0A5F8A5A0, BMPR1B, PPIB, P3H1, LOC694289, HOXB9, RAB23, FREM1, BMPR1A, FGFR2, SULF2, RPL13, STIMATE,
DSCAML1, PCSK5, ITGB8, HOXA3, RFLNA, MTHFD1L, RUNX3, COL5A1, ATF2, LTF, COL11A2, RAB33B, HOXA4, ACTN3, COL13A1, HOXD3, GATA3, INPPL1, DLX3, BGLAP, MYOC, PITX2, CCN4, CD44, RB1,
IL17F, HOXC9, DDRGK1, ADAMTS12, HYAL1, DLX1, IGF1, LRP5, HOXB4, BMP2, ZBTB16, PLXNB1, DEAF1, HYAL3, FOXP1, CCDC154, RUNX1, MMP13, NPR2, FGFR1, SBDS, RFLNB, CTNNB1, HOXA2, EIF4A3,
SNORC, RBP4, WNT11, BMP6, WNT5A, PTPRC, HES5, MAP2K6, WNT2B, SNX19, BMPR2, LEP, FGF8, FGFR3, BMP4, WNT1, RUNX2, IRX5, HOXD11, OPTC, DLX6, WNT5B, IFITM5, TMEM119, NEUROG1,
GDF5, MAP3K7, OSTN, LRRC17, CREB3L2, SOX11, NFIA, TBX4, TGFBR2, SLC10A7, WNT7A, EDNRA, NFIB, RHOA, MEGF8, DLX4, A0A1D5QN46, TP53, TRIP11, UCMA, PHOSPHO1, OSR1, FBN2, SEMA4D, HOXA11,
TRPV4, DLX5, SH3PXD2A, RARG, OGN, NFATC2, RANBP3L, PLS3, PKD1, ATP6AP1, HOXC4, BPNT2, HHIP, ANKRD11, FGF4, EPYC, COL28A1, COL11A1, RYR1, NPPC, P2RX5, DYNC2I1, LHX1, EVC, DLX2,
LEPR, HOXD9, HOXC11, NIPBL, COL5A3, FOXC1, OTOR, GJA1, COL3A1, WNT10B, HOXA1, TIFAB
